Organism: Mus musculus
Source: miEAA, GO Annotations indirect mature

microRNAs (21):
- mmu-miR-27b-3p
- mmu-miR-694
- mmu-miR-872-5p
- mmu-miR-672-5p
- mmu-miR-466i-3p
- mmu-miR-466m-3p
- mmu-miR-673-5p
- mmu-miR-149-5p
- mmu-miR-466i-5p
- mmu-let-7b-5p
- mmu-miR-181a-5p
- mmu-miR-466f-3p
- mmu-miR-27a-3p
- mmu-miR-466k
- mmu-miR-466d-5p
- mmu-miR-15a-5p
- mmu-miR-362-3p
- mmu-miR-466l-5p
- mmu-miR-30e-5p
- mmu-miR-329-3p
- mmu-miR-466o-3p

microRNA set: positive regulation of Rho guanyl-nucleotide exchange factor activity (GO:2001108)
